Organism: Homo sapiens
Source: Rat Genome Database disease ontology annotations
Evidence codes: IAGP association of genotype and phenotype

Genes annotated directly (1):
- IGSF10 (immunoglobulin superfamily member 10): IAGP from ClinVar PMID:28492532

Further genes annotated to more specific terms (159):
ACKR3, ADAMTS1, ADAMTS5, ADAMTS6, AFF2, AFP, AGO2, AMH, AMHR2, ANKRD31, ATG2A, ATG7, ATG9B, AXL, BBS9, BIRC6, BMAL1, BMP15, BMP6, BMPR1B, BMPR2, BNC1, BRCA2, BRD3, BRDT,
BRIP1, BRWD1, C14orf39, C3, CAMSAP2, CCNT2, CDC7, CENPI, CKB, CLPB, CLPP, CROCC, CYP17A1, CYP2C19, DAP3, DIAPH2, DMRT3, DNAH1, DNAH6, DPPA2, EIF2B2, ERCC1, ERCC6, ERCC6L2, ESR2,
ESRRB, ESRRG, EXOSC10, FANCA, FANCE, FANCF, FANCL, FANCM, FBN1, FIGLA, FMR1, FOXL2, FSHR, FYN, GALT, GDF9, GGPS1, GLI1, GPN2, GREM1, HERC1, HFM1, HROB, HSD17B4, HSF2BP,
IGF2R, KASH5, KHDRBS1, LARS2, LEPR, LIG4, MCM8, MCM9, MECOM, MEIOB, MGA, MLH3, MOV10, MRPL49, MRPS22, MRPS7, MSH4, MSH5, MYC, NBAS, NBN, NEK8, NFE2L2, NOBOX, NOS3,
NOTCH2, NR5A1, NR5A2, NRXN1, NTRK1, NTRK3, NUP107, NUP155, PADI6, PARD3, PEX6, PGRMC1, PIK3CD, POF1B, POLG, POLR2C, POLR3H, POR, PRDM9, PRIM1, PRLR, PSMC3IP, RAD50, RAD51C, RAD54L,
REC8, RICTOR, RNF111, RYR3, SH2B1, SIRT6, SMC1B, SOHLH1, SOX3, SOX9, SPATA22, SPIDR, SRY, SSH1, STAG1, STAG3, SYCE1, SYCP2L, SYSRN, TARS2, TFAM, TG, THBS1, TOP1MT, TP63,
UBR4, USP53, WHAMM, WT1, XPNPEP2, XPO5, XRCC2, ZNF462, ZSWIM7

Disease: Primary Ovarian Failure
Identifier: DOID:9006101
Synonyms: Female hypergonadotropic hypogonadism; Hypergonadotrophic ovarian failure; Primary female hypogonadism
Parent terms: is a ovarian disease
Child terms with annotated genes: 46 XX gonadal dysgenesis (23); primary ovarian insufficiency (146)
